Gene set: Neuromyelitis optica spectrum disorder
Species: Homo sapiens
Database: Enrichr library Rare Diseases AutoRIF Gene Lists
Set type: genes associated with a disease
Resource: https://amp.pharm.mssm.edu/geneshot/

Genes (161):
ABO, ACE, ACR, AIF1, ANG, APC, APP, AQP1, AQP2, AQP3, AQP4, AQP5, AQP8, AQP9, ATM, BAD, BCR, BTD, C1S, C2, C3, C4A, C5, C6, C7,
C9, CAD, CASP3, CBLIF, CCL11, CCL17, CCL2, CCL24, CCL26, CCL4, CCL5, CCR3, CCR4, CCR5, CCR7, CD14, CD163, CD19, CD1D, CD226, CD24, CD27, CD28, CD38, CD4,
CD40, CD46, CD5, CD52, CD55, CD58, CD59, CD68, CD80, CHI3L1, CHIA, CIC, CRP, CTH, CXCL10, CXCL12, CXCL13, CXCL14, CXCL8, CXCR3, CXCR5, CYP7A1, DMD, DPYSL5, FCRL3,
FES, FGF2, GAN, GFAP, HCRT, HLA-DPB1, HLA-DQA1, HLA-DQB1, HLA-DRA, HLA-DRB1, HLA-DRB3, HMGB1, HP, ICAM1, ICOS, IFIH1, IGLON5, IK, IL10, IL15, IL17C, IL2, IL21, IL21R, IL2RA,
IL4, IL5, IL6, INHA, IRF5, ITCH, ITGA4, KCNJ10, KIT, KY, LGI1, LRP4, MAF, MAG, MAK, MARCO, MBP, MME, MMP2, MOG, MOK, MPG, MSC, MSN, MUSK,
MYC, NLRP3, NMS, OLIG2, OPA1, PALM, PIGA, PML, POLE, POMC, POR, PRKN, PTPN22, PTS, RAN, REN, RHO, RTN4, S100B, SCD, SERPING1, SLC1A2, SRI, SSB, STAT1,
TAX1BP1, TG, TLR2, TNF, TNFRSF1A, TNFSF13, TNFSF13B, TPMT, TPO, UBC, VIP
